# substrate-dependent cell migration, cell extension

Organism: Canis lupus familiaris
Source: Gene Ontology annotations
Aspect: biological process
Evidence codes: IEA electronic annotation

The formation of a cell surface protrusion, such as a lamellipodium or filopodium, at the leading edge of a migrating cell.

Genes annotated directly (1):
- P2RY12 (purinergic receptor P2Y12): involved in, IEA

Identifier: GO:0006930
Synonyms: substrate-bound cell migration, cell extension
Parent terms: is a plasma membrane bounded cell projection assembly; part of substrate-dependent cell migration
